G protein-coupled GABA receptor activity (GO:0004965)
Mus musculus, miEAA, GO Annotations indirect mature

microRNAs (4):
- mmu-miR-7b-5p
- mmu-miR-425-5p
- mmu-miR-17-5p
- mmu-miR-301b-3p
